PWR-1E
Homo sapiens, Harmonizome dataset COSMIC Cell Line Gene CNV Profiles

Human prostatic epithelial cells, derived from a normal prostate with mild hyperplasia, were immortalized with an adenovirus 12-SV40 hybrid virus (Ad12-SV40). PWR-1E cell line was derived by single cell cloning of a non-producer cell. (BRENDA Tissue and Enzyme Source Ontology, BTO_0005178)

Set type: cell line
Association: gene-cell line associations by copy number variation of gene across cell lines
Measurement: copy number variation by microarray

High copy number (14):
- YTHDF3 (YTH N6-methyladenosine RNA binding protein F3)
- MIR124-2 (microRNA 124-2)
- CA8 (carbonic anhydrase 8 (inactive))
- RAB2A (RAB2A, member RAS oncogene family)
- TTPA (alpha tocopherol transfer protein)
- GGH (gamma-glutamyl hydrolase)
- NKAIN3 (sodium/potassium transporting ATPase interacting 3)
- LOC100130298 (hCG1816373-like)
- CLVS1 (clavesin 1)
- MIR4470 (microRNA 4470)
- ASPH (aspartate beta-hydroxylase)
- ZNF718 (zinc finger protein 718)
- ZNF595 (zinc finger protein 595)
- CHD7 (chromodomain helicase DNA binding protein 7)
